Tanshinone I CTD 00001048
Homo sapiens, Enrichr library DSigDB

Set type: genes related to a drug: targets, kinase assay hits, perturbation signatures and literature links
Resource: http://tanlab.ucdenver.edu/DSigDB/DSigDBv1.0/

Genes (106):
- CASP3 (caspase 3)
- RHOC (ras homolog family member C)
- TFAP4 (transcription factor AP-4)
- EIF4H (eukaryotic translation initiation factor 4H)
- PAFAH2 (platelet activating factor acetylhydrolase 2)
- CLU (clusterin)
- KDM4A (lysine demethylase 4A)
- MAP4K2 (mitogen-activated protein kinase kinase kinase kinase 2)
- PSMB5 (proteasome 20S subunit beta 5)
- APAF1 (apoptotic peptidase activating factor 1)
- ID2 (inhibitor of DNA binding 2)
- PTGS2 (prostaglandin-endoperoxide synthase 2)
- CEACAM6 (CEA cell adhesion molecule 6)
- NR1I2 (nuclear receptor subfamily 1 group I member 2)
- NDUFV1 (NADH:ubiquinone oxidoreductase core subunit V1)
- DUSP5 (dual specificity phosphatase 5)
- ACADVL (acyl-CoA dehydrogenase very long chain)
- DYRK4 (dual specificity tyrosine phosphorylation regulated kinase 4)
- ITGA6 (integrin subunit alpha 6)
- ETS2 (ETS proto-oncogene 2, transcription factor)
- ASNS (asparagine synthetase (glutamine-hydrolyzing))
- FASN (fatty acid synthase)
- ASS1 (argininosuccinate synthase 1)
- CYP3A4 (cytochrome P450 family 3 subfamily A member 4)
- MMP7 (matrix metallopeptidase 7)
- MAP3K1 (mitogen-activated protein kinase kinase kinase 1)
- SEPHS2 (selenophosphate synthetase 2)
- PRPF6 (pre-mRNA processing factor 6)
- ISG20 (interferon stimulated exonuclease gene 20)
- POLK (DNA polymerase kappa)
- MAPT (microtubule associated protein tau)
- PARP4 (poly(ADP-ribose) polymerase family member 4)
- CYP1A2 (cytochrome P450 family 1 subfamily A member 2)
- GMNN (geminin DNA replication inhibitor)
- ERCC1 (ERCC excision repair 1, endonuclease non-catalytic subunit)
- TP53 (tumor protein p53)
- DNMT1 (DNA methyltransferase 1)
- CALCOCO2 (calcium binding and coiled-coil domain 2)
- TESK1 (testis associated actin remodelling kinase 1)
- NDUFB2 (NADH:ubiquinone oxidoreductase subunit B2)
- LRP5 (LDL receptor related protein 5)
- PABPC1 (poly(A) binding protein cytoplasmic 1)
- PLOD2 (procollagen-lysine,2-oxoglutarate 5-dioxygenase 2)
- NES (nestin)
- BCKDHB (branched chain keto acid dehydrogenase E1 subunit beta)
- TK1 (thymidine kinase 1)
- ATP6V1E1 (ATPase H+ transporting V1 subunit E1)
- CYP1A1 (cytochrome P450 family 1 subfamily A member 1)
- ALDH3A2 (aldehyde dehydrogenase 3 family member A2)
- MDM4 (MDM4 regulator of p53)
- APOM (apolipoprotein M)
- CXCL8 (C-X-C motif chemokine ligand 8)
- NR1I3 (nuclear receptor subfamily 1 group I member 3)
- F2RL1 (F2R like trypsin receptor 1)
- GSTP1 (glutathione S-transferase pi 1)
- SP2 (Sp2 transcription factor)
- MIPEP (mitochondrial intermediate peptidase)
- GFAP (glial fibrillary acidic protein)
- BAZ2B (bromodomain adjacent to zinc finger domain 2B)
- ENC1 (ectodermal-neural cortex 1)
- PTPRK (protein tyrosine phosphatase receptor type K)
- TNFRSF10B (TNF receptor superfamily member 10b)
- PCSK7 (proprotein convertase subtilisin/kexin type 7)
- ITGAM (integrin subunit alpha M)
- MDM2 (MDM2 proto-oncogene)
- MYL1 (myosin light chain 1)
- PLA2G7 (phospholipase A2 group VII)
- CDKN1A (cyclin dependent kinase inhibitor 1A)
- LYPLA2 (lysophospholipase 2)
- GBA1 (glucosylceramidase beta 1)
- ACSL1 (acyl-CoA synthetase long chain family member 1)
- LRP1 (LDL receptor related protein 1)
- POLB (DNA polymerase beta)
- LRP8 (LDL receptor related protein 8)
- DCK (deoxycytidine kinase)
- ATP6V0B (ATPase H+ transporting V0 subunit b)
- GRB7 (growth factor receptor bound protein 7)
- ALDH1A3 (aldehyde dehydrogenase 1 family member A3)
- AHR (aryl hydrocarbon receptor)
- WFDC2 (WAP four-disulfide core domain 2)
- HDAC3 (histone deacetylase 3)
- NR3C1 (nuclear receptor subfamily 3 group C member 1)
- BAX (BCL2 associated X, apoptosis regulator)
- MYC (MYC proto-oncogene, bHLH transcription factor)
- NAA10 (N-alpha-acetyltransferase 10, NatA catalytic subunit)
- POLH (DNA polymerase eta)
- BCL2 (BCL2 apoptosis regulator)
- GAPDH (glyceraldehyde-3-phosphate dehydrogenase)
- BIRC5 (baculoviral IAP repeat containing 5)
- CST6 (cystatin E/M)
- TDP1 (tyrosyl-DNA phosphodiesterase 1)
- GSTO1 (glutathione S-transferase omega 1)
- PSMD2 (proteasome 26S subunit ubiquitin receptor, non-ATPase 2)
- CD33 (CD33 molecule)
- FOS (Fos proto-oncogene, AP-1 transcription factor subunit)
- FLAD1 (flavin adenine dinucleotide synthetase 1)
- MYBL2 (MYB proto-oncogene like 2)
- DUSP11 (dual specificity phosphatase 11)
- NOS3 (nitric oxide synthase 3)
- BIRC3 (baculoviral IAP repeat containing 3)
- MAOB (monoamine oxidase B)
- USP1 (ubiquitin specific peptidase 1)
- ATXN2 (ataxin 2)
- INPPL1 (inositol polyphosphate phosphatase like 1)
- APOC1 (apolipoprotein C1)
- COL6A1 (collagen type VI alpha 1 chain)
